slow vegetative cell population growth (part 2 of 2)
Schizosaccharomyces pombe, PomBase single-locus phenotype annotations

A cell population phenotype in which vegetative cell population growth is slower than normal.

Identifier: FYPO:0001234
Synonyms: decreased vegetative cell population growth rate; reduced vegetative cell population growth rate
Parent terms: is a abnormal vegetative cell population growth; is a viable vegetative cell population
Child terms with annotated genes: slow cell population growth during recovery from stationary phase (8)

Genes whose perturbation gives this phenotype, continued:
- pap1: pap1delta (deletion, cell growth assay) PMID:1899230; caf3-89 (amino_acid_mutation, Not assayed or wild type, cell growth assay) PMID:9211790
- par1 (serine/threonine protein phosphatase PP2A regulatory subunit B-56 Par1): par1delta (deletion, cell growth assay) PMID:11380623; par1+ (wild_type, Overexpression, cell growth assay) PMID:11380623
- pcf2: pcf2delta (deletion, cell growth assay) PMID:25452419
- pcn1: pcn1+ (wild_type, Overexpression, cell growth assay) PMID:1361173
- pdc1 (protein pdc1): pdc1delta (deletion, cell growth assay) PMID:28031482
- pdc2: pdc2delta (deletion, cell growth assay) PMID:28031482
- pdi2: pdi2delta (deletion, cell growth assay) PMID:25452419
- pfd2: pfd2delta (deletion, cell growth assay) PMID:25452419
- pfd3: pfd3delta (deletion, cell growth assay) PMID:25452419
- pfh1: pfh1+ (wild_type, Knockdown, cell growth assay) PMID:22426534
- pgl1: pgl1delta (deletion, cell growth assay) PMID:25452419
- pht1: pht1delta (deletion, cell growth assay) PMID:24957674
- pik1: pik1+ (wild_type, Overexpression, cell growth assay) PMID:21693583
- pka1: pka1delta (deletion, cell growth assay) PMID:7498728; pka1delta (deletion, cell growth assay) PMID:9560431; pka1-T356A (amino_acid_mutation, Not assayed or wild type, cell growth assay) PMID:15611161
- pkl1: pkl1+ (wild_type, Overexpression, cell growth assay) PMID:8898367
- plc1: plc1-1 (unknown, Not assayed or wild type, cell growth assay) PMID:8590474
- pmt3: pmt3delta (deletion, cell growth assay) PMID:10567589
- pom1: pom1delta (deletion, cell growth assay) PMID:9573052
- pop1: pop1-364 (unknown, Not assayed or wild type, cell growth assay) PMID:9203581
- por1: por1delta (deletion, cell growth assay) PMID:25452419
- pos5: pos5delta (deletion, cell growth assay) PMID:41926382
- ppa1: ppa1delta (deletion, cell growth assay) PMID:25452419
- ppa2: ppa2::ura4+ (disruption, Null, cell growth assay) PMID:2170029; ppa2-cs (amino_acid_mutation, Overexpression, cell growth assay) PMID:2170029
- ppe1: ppe1+ (wild_type, Overexpression, cell growth assay) PMID:8387356; ppe1delta (deletion, cell growth assay) PMID:8387356
- ppk15: ppk15delta (deletion, cell growth assay) PMID:25452419
- ppt1: ppt1delta (deletion, cell growth assay) PMID:11092853
- prm1: prm1delta (deletion, cell growth assay) PMID:25452419
- prp2: prp2deltaP139-P189 (partial_amino_acid_deletion, Not assayed or wild type, cell growth assay) PMID:15548596
- ptc2: ptc2delta (deletion, cell growth assay) PMID:25452419
- pwi1: pwi1delta (deletion, cell growth assay) PMID:25452419
- pyp2: pyp2delta (deletion, cell growth assay) PMID:25452419; pyp2+ (wild_type, Overexpression, cell growth assay) PMID:1464319; pyp2+ (wild_type, Overexpression, cell growth assay) PMID:8163491
- qcr2: qcr2delta (deletion, cell growth assay) PMID:16491466
- rad3: rad3-D2249E (amino_acid_mutation, Overexpression, cell growth assay) PMID:8978690
- rad31: rad31delta (deletion, cell growth assay) PMID:9092625; rad31-1 (unknown, Not assayed or wild type, cell growth assay) PMID:9092625
- rad4: rad4-ts (unknown, Not assayed or wild type, cell growth assay) PMID:977546
- rad50: rad50delta (deletion, cell growth assay) PMID:12944482
- rad51: rad51delta (deletion, cell growth assay) PMID:19185548; rad51delta (deletion, cell growth assay) PMID:15226425
- rad52: rad52delta (deletion, cell growth assay) PMID:15226425
- rax2: rax2delta (deletion, cell growth assay) PMID:17085965
- rbd1: rbd1delta (deletion, cell growth assay) PMID:16491466
- rbd3: rbd3delta (deletion, cell growth assay) PMID:16491466
- rbd4: rbd4delta (deletion, cell growth assay) PMID:16491466
- rbm17: rbm17delta (deletion, cell growth assay) PMID:25452419
- rcf2: rcf2delta (deletion, cell growth assay) PMID:25452419
- rct1 (RRM-containing cyclophilin Rct1): rct1+ (wild_type, Overexpression, cell growth assay) PMID:17339332
- rds1: rds1delta (deletion, cell growth assay) PMID:25452419
- reb1 (RNA polymerase I transcription termination factor/ RNA polymerase II transcription factor Reb1): reb1delta (deletion, cell growth assay) PMID:25452419
- rec14: rec14-120 (unknown, Not assayed or wild type, microscopy) PMID:9258671
- rec6: rec6delta (deletion, cell growth assay) PMID:25452419
- red5: red5-2 (amino_acid_mutation, Not assayed or wild type, cell growth assay) PMID:23658229
- res1: res1- (unknown, Not assayed or wild type, cell growth assay) PMID:1464317
- rev3: rev3delta (deletion, cell growth assay) PMID:25452419
- rfp1: rfp1delta (deletion, cell growth assay) PMID:25452419
- rga1: rga1delta (deletion, cell growth assay) PMID:16421249
- rgf1: rgf1delta (deletion, cell growth assay) PMID:16421249
- rgf3: lad1-1 (amino_acid_mutation, Not assayed or wild type, cell growth assay) PMID:16291723
- rho1: rho1+ (wild_type, Overexpression, cell growth assay) PMID:8887550
- rhp6: rhp6delta (deletion, cell growth assay) PMID:10224243; rhp6-788 (unknown, Not assayed or wild type, cell growth assay) PMID:10224243
- rhp7 (DNA repair protein): rhp7delta (deletion, cell growth assay) PMID:25452419
- rlc1: rlc1delta (deletion, cell growth assay) PMID:25452419
- rmt2: rmt2delta (deletion, cell growth assay) PMID:25452419
- rmt3: rmt3delta (deletion, cell growth assay) PMID:25452419
- rok1: rok1delta (deletion, cell growth assay) PMID:25452419
- rox3: rox3delta (deletion, cell growth assay) PMID:25452419
- rpa49: rpa51delta::ura4+ (disruption, Not assayed or wild type, cell growth assay) PMID:12893961
- rpb1: rpb1-P986S (amino_acid_mutation, Not assayed or wild type, cell growth assay) PMID:9645434; rpb1-CTD-S2A (amino_acid_mutation, Not assayed or wild type, cell growth assay) PMID:20605454
- rpb3 (DNA-directed RNA polymerase II core subunit Rpb3): rpb3-Cs3-41 (amino_acid_mutation, Not assayed or wild type, cell growth assay) PMID:10503538; rpb3-Ts3-231 (amino_acid_mutation, Not assayed or wild type, cell growth assay) PMID:10503538; rpb3-Ts3-229 (amino_acid_mutation, Not assayed or wild type, cell growth assay) PMID:10503538; 8 more
- rpb7: rpb7+ (wild_type, Knockdown, cell growth assay) PMID:25530312; rpb7+ (wild_type, Overexpression, cell growth assay) PMID:12907709
- rpl1101: rpl1101delta (deletion, cell growth assay) PMID:25452419
- rpl1102: rpl1102delta (deletion, cell growth assay) PMID:25452419
- rpl1202: rpl1202delta (deletion, cell growth assay) PMID:25452419; rpl1202delta (deletion, cell growth assay) PMID:38295128
- rpl1502: rpl1502delta (deletion, cell growth assay) PMID:38295128
- rpl1601: rpl1601delta (deletion, cell growth assay) PMID:25452419
- rpl1701: rpl1701delta (deletion, cell growth assay) PMID:38295128
- rpl1702: rpl1702delta (deletion, cell growth assay) PMID:25452419
- rpl2002 (60S ribosomal protein eL20): rpl2002delta (deletion, cell growth assay) PMID:25452419
- rpl2802: rpl2802delta (deletion, cell growth assay) PMID:38295128
- rpl35A02: rpl35A02delta (deletion, cell growth assay) PMID:25452419
- rpl3601: rpl3601delta (deletion, cell growth assay) PMID:25452419
- rpl3702: rpl3702delta (deletion, cell growth assay) PMID:25452419
- rpl502: rpl502delta (deletion, cell growth assay) PMID:25452419
- rpl902: rpl902delta (deletion, cell growth assay) PMID:25452419
- rpp101: rpa1- (unknown, Not assayed or wild type, cell growth assay) PMID:2325655
- rpp102: rpp102delta (deletion, cell growth assay) PMID:25452419
- rpp201: rpa2- (unknown, Not assayed or wild type, cell growth assay) PMID:2325655
- rps001: rps001delta (deletion, cell growth assay) PMID:25452419
- rps1001: rps1001delta (deletion, cell growth assay) PMID:25452419
- rps101: rps101delta (deletion, cell growth assay) PMID:25452419
- rps1201: rps1201delta (deletion, cell growth assay) PMID:25452419
- rps1502: rps1502delta (deletion, cell growth assay) PMID:25452419
- rps1702: rps1702delta (deletion, cell growth assay) PMID:25452419
- rps23: rps23delta (deletion, cell growth assay) PMID:25452419; rps23delta (deletion, cell growth assay) PMID:38295128
- rps2302: rps2302delta (deletion, cell growth assay) PMID:25452419
- rps2401 (40S ribosomal protein eS24): rps2401delta (deletion, cell growth assay) PMID:25452419
- rps2801: rps2801delta (deletion, cell growth assay) PMID:25452419; rps2801delta (deletion, cell growth assay) PMID:38295128
- rps502: rps502delta (deletion, cell growth assay) PMID:25452419
- rps801: rps801delta (deletion, cell growth assay) PMID:25452419
- rps802: rps802delta (deletion, cell growth assay) PMID:25452419; rps802delta (deletion, cell growth assay) PMID:38295128
- rqh1: rqh1-K547I (amino_acid_mutation, Not assayed or wild type, cell growth assay) PMID:10572171; rad12-hd (disruption, Not assayed or wild type, cell growth assay) PMID:10572171; rqh1delta (deletion, cell growth assay) PMID:15226425
- rrp17: rrp17delta (deletion, cell growth assay) PMID:25452419
- rrp41: rrp41+ (wild_type, Knockdown, cell growth assay) PMID:25240800; rrp41-co (amino_acid_insertion, Not assayed or wild type, cell growth assay) PMID:25240800
- rrp6: rrp6delta (deletion, cell growth assay) PMID:29914874
- rst2: rst2+ (wild_type, Overexpression, cell growth assay) PMID:22496451
- rum1: rum1-T58A,T62A (amino_acid_mutation, Not assayed or wild type, microscopy) PMID:9430640
- sad1: sad1-T3S,S52A (amino_acid_mutation, Not assayed or wild type, cell growth assay) PMID:27889481
- sal3: sal3delta (deletion, microscopy) PMID:12399381; sal3-i2 (unknown, Not assayed or wild type, microscopy) PMID:12399381; sal3-33 (unknown, Not assayed or wild type, microscopy) PMID:12399381
- sds21: sds21delta (deletion, cell growth assay) PMID:25452419; sds21-TPPR (amino_acid_insertion_and_deletion, Overexpression, cell growth assay) PMID:7957097
- seb1: seb1-G476S (amino_acid_mutation, Not assayed or wild type, cell growth assay) PMID:34389684
- sec3: sec3-913 (amino_acid_mutation, Not assayed or wild type, cell growth assay) PMID:22891673; sec3-916 (amino_acid_mutation, Not assayed or wild type, cell growth assay) PMID:22891673
- sec6102: ssh1delta (deletion, cell growth assay) PMID:25452419
- set1 (histone H3-K4 methyltransferase Set1): set1delta (deletion, cell growth assay) PMID:12193658
- set10: set10delta (deletion, cell growth assay) PMID:25452419
- shg1: shg1delta (deletion, cell growth assay) PMID:25452419
- shk1: shk1-K415R,K416R (amino_acid_mutation, Not assayed or wild type, cell growth assay) PMID:8846783
- shm1: shm1delta (deletion, cell growth assay) PMID:25452419
- skb1: skb1delta (deletion, cell growth assay) PMID:25452419; skb1delta (deletion, cell growth assay) PMID:8943016
- skb5 (Shk1 kinase-binding protein 5): skb5delta (deletion, cell growth assay) PMID:25452419
- sks2: sks2delta (deletion, cell growth assay) PMID:9161410
- slc1: slc1delta (deletion, cell growth assay) PMID:25452419
- slx9: slx9delta (deletion, cell growth assay) PMID:25452419
- smd3: smd3delta (deletion, cell growth assay) PMID:25452419
- smn1: smn1-Y136C (amino_acid_mutation, Overexpression, cell growth assay) PMID:10749974; smn1deltaN (unknown, Overexpression, cell growth assay) PMID:10749974; smn1deltaC (unknown, Overexpression, cell growth assay) PMID:10749974; 1 more
- sod1: sod1delta (deletion, cell growth assay) PMID:12073089
- spe1 (ornithine decarboxylase Spe1): spe1delta (deletion, cell growth assay) PMID:25452419
- spg1: spg1+ (wild_type, Overexpression, cell growth assay) PMID:9203579
- spo9 (ER farnesyl pyrophosphate synthetase Erg20): spo9delta (deletion, cell growth assay) PMID:25452419
- SPOM_SPAC1071.09C (putative DNAJC9 family protein): djc9delta (deletion, cell growth assay) PMID:25452419
- SPOM_SPAC11E3.14 (uncharacterized protein): SPAC11E3.14delta (deletion, cell growth assay) PMID:25452419
- SPOM_SPAC1834.10C: SPAC1834.10cdelta (deletion, cell growth assay) PMID:25452419
- SPOM_SPAC1B3.02C: SPAC1B3.02cdelta (deletion, cell growth assay) PMID:25452419
- SPOM_SPAC212.02: SPAC212.02delta (deletion, cell growth assay) PMID:25452419
- SPOM_SPAC22A12.17C: SPAC22A12.17cdelta (deletion, cell growth assay) PMID:25452419
- SPOM_SPAC23H3.04: SPAC23H3.04delta (deletion, cell growth assay) PMID:25452419
- SPOM_SPAC25B8.11 (transcription factor): SPAC25B8.11delta (deletion, cell growth assay) PMID:25452419
- SPOM_SPAC26H5.09C: SPAC26H5.09cdelta (deletion, cell growth assay) PMID:25452419
- SPOM_SPAC2F3.07C: SPAC2F3.07cdelta (deletion, cell growth assay) PMID:25452419
- SPOM_SPAC30D11.14C: SPAC30D11.14cdelta (deletion, cell growth assay) PMID:25452419
- SPOM_SPAC3C7.13C: SPAC3C7.13cdelta (deletion, cell growth assay) PMID:25452419
- SPOM_SPAC9.02C: SPAC9.02cdelta (deletion, cell growth assay) PMID:25452419
- SPOM_SPAC9.11: SPAC9.11delta (deletion, cell growth assay) PMID:25452419
- SPOM_SPAC977.14C: SPAC977.14cdelta (deletion, cell growth assay) PMID:25452419
- SPOM_SPAC9G1.07: SPAC9G1.07delta (deletion, cell growth assay) PMID:25452419
- SPOM_SPAPB1A10.05: SPAPB1A10.05delta (deletion, cell growth assay) PMID:25452419
- SPOM_SPAPB1A11.03: SPAPB1A11.03delta (deletion, cell growth assay) PMID:25452419
- SPOM_SPBC12C2.04: SPBC12C2.04delta (deletion, cell growth assay) PMID:25452419
- SPOM_SPBC14C8.15: SPBC14C8.15delta (deletion, cell growth assay) PMID:25452419
- SPOM_SPBC1683.12: SPBC1683.12delta (deletion, cell growth assay) PMID:25452419
- SPOM_SPBC16H5.08C: SPBC16H5.08cdelta (deletion, cell growth assay) PMID:25452419
- SPOM_SPBC359.01 (amino-acid permease): SPBC359.01delta (deletion, cell growth assay) PMID:25452419
- SPOM_SPBC365.16: SPBC365.16delta (deletion, cell growth assay) PMID:25452419
- SPOM_SPBC56F2.05C (transcription factor): SPBC56F2.05cdelta (deletion, cell growth assay) PMID:25452419
- SPOM_SPCC1450.12: SPCC1450.12delta (deletion, cell growth assay) PMID:25452419
- SPOM_SPCC1620.12C: SPCC1620.12cdelta (deletion, cell growth assay) PMID:25452419
- SPOM_SPCC1672.11C: SPCC1672.11cdelta (deletion, cell growth assay) PMID:19168988
- SPOM_SPCC16A11.15C: SPCC16A11.15cdelta (deletion, cell growth assay) PMID:25452419
- SPOM_SPCC1739.08C: SPCC1739.08cdelta (deletion, cell growth assay) PMID:25452419
- SPOM_SPCC306.11: SPCC306.11delta (deletion, cell growth assay) PMID:25452419
- SPOM_SPCC584.03C: SPCC584.03cdelta (deletion, cell growth assay) PMID:25452419
- SPOM_SPCC613.03: ssp120delta (deletion, cell growth assay) PMID:25452419
- SPOM_SPCC663.08C: SPCC663.08cdelta (deletion, cell growth assay) PMID:25452419
- SPOM_SPCC663.09C: SPCC663.09cdelta (deletion, cell growth assay) PMID:25452419
- SPOM_SPCC737.04: SPCC737.04delta (deletion, cell growth assay) PMID:25452419
- SPOM_SPCC74.04: SPCC74.04delta (deletion, cell growth assay) PMID:25452419
- SPOM_SPCPB1C11.03: SPCPB1C11.03delta (deletion, cell growth assay) PMID:25452419
- spt2: spt2delta (deletion, cell growth assay) PMID:25452419
- spt8: sep9-307 (partial_nucleotide_deletion, Not assayed or wild type, cell growth assay) PMID:10392445
- srk1: srk1+ (wild_type, Overexpression, cell growth assay) PMID:26575035
- srm1: srm1delta (deletion, cell growth assay) PMID:25452419
- srp54: srp54+ (wild_type, Knockdown, cell growth assay) PMID:7969124
- srp7: srp7-G159A,A161C (nucleotide_mutation, Not assayed or wild type, cell growth assay) PMID:2657742
- ssa2: ssa2delta (deletion, cell growth assay) PMID:24146635
- ssb1: ssb1-R339H (amino_acid_mutation, Not assayed or wild type, cell growth assay) PMID:9111307
- ssp1: ssp1+ (wild_type, Overexpression, cell growth assay) PMID:26575035
- ssu72: ssu72delta (deletion, Substance quantification) PMID:33410907
- stc1: stc1delta (deletion, cell growth assay) PMID:25452419
- sts5: sts5-7 (unknown, Not assayed or wild type, cell growth assay) PMID:8886983
- sut1: sut1delta (deletion, cell growth assay) PMID:25452419
- swi3: swi3-E40 (amino_acid_mutation, Not assayed or wild type, cell growth assay) PMID:20967229; swi3-NBT7 (amino_acid_mutation, Not assayed or wild type, cell growth assay) PMID:20967229; swi3delta (deletion, cell growth assay) PMID:20967229
- tfs1: tfs1delta (deletion, cell growth assay) PMID:8904334
- tfx1: tfx1delta (deletion, cell growth assay) PMID:25452419
- thi2: thi2delta (deletion, cell growth assay) PMID:25452419
- thi201: thi201delta (deletion, cell growth assay) PMID:25452419
- thi4 (bifunctional thiamine-phosphate dipyrophosphorylase/hydroxyethylthiazole kinase): thi4delta (deletion, cell growth assay) PMID:25452419
- tif308: tif308delta (deletion, cell growth assay) PMID:19061185
- tif310: tif310delta (deletion, cell growth assay) PMID:25452419
- tip41: tip41delta (deletion, cell growth assay) PMID:16297994
- tma23: tma23delta (deletion, cell growth assay) PMID:25452419
- tnr3: tnr3-1 (unknown, cell growth assay) PMID:7499352; tnr3-D460N (amino_acid_mutation, Not assayed or wild type, cell growth assay) PMID:34967420
- tom7: tom7delta (deletion, cell growth assay) PMID:25452419
- tom70 (TOM complex subunit Tom70): tom70delta (deletion, cell growth assay) PMID:25452419
- top1: top1delta (deletion, cell growth assay) PMID:25452419
- top2: top2-191 (unknown, Not assayed or wild type, cell growth assay) PMID:2839305
- tor1: tor1delta (deletion, microscopy) PMID:17952063; tor1delta (deletion, cell growth assay) PMID:24247430; tor1delta (deletion, cell growth assay) PMID:12805221
- tpp2: tpp2delta (deletion, cell growth assay) PMID:25452419
- trk1: trk1delta (deletion, cell growth assay) PMID:25452419
- trm61: trm61delta (deletion, cell growth assay) PMID:25452419
- trm7: trm7+ (wild_type, Knockdown, cell growth assay) PMID:25404562
- trr1: caf4-83 (unknown, Not assayed or wild type, cell growth assay) PMID:9211790
- trs8502: trs8502delta (deletion, cell growth assay) PMID:25452419
- trt1: trt1delta (deletion, cell growth assay) PMID:11029034
- trx2: trx2delta (deletion, cell growth assay) PMID:25452419
- tsr401: tsr401delta (deletion, cell growth assay) PMID:25452419
- tyw3 (wybutosine biosynthesis protein Tyw3): tyw3delta (deletion, cell growth assay) PMID:25452419
- ubc15: ubc15delta (deletion, cell growth assay) PMID:25452419
- ubp16: ubp16delta (deletion, cell growth assay) PMID:25452419
- ufd1: ufd1-5 (amino_acid_mutation, Knockdown, cell growth assay) PMID:28821619; ufd1-7 (amino_acid_mutation, Knockdown, cell growth assay) PMID:28821619; ufd1-8 (amino_acid_mutation, Knockdown, cell growth assay) PMID:28821619
- uge1: uge1delta (deletion, cell growth assay) PMID:25452419
- ugp1 (UTP-glucose-1-phosphate uridylyltransferase): ugp1delta (deletion, cell growth assay) PMID:25452419
- ulp1: ulp1delta (deletion, microscopy) PMID:11884512
- ulp2: ulp2delta (deletion, cell growth assay) PMID:24818994
- ura6: ura6-S133R (amino_acid_mutation, Not assayed or wild type, cell growth assay) PMID:41790722; ura6-dup(117-128) (amino_acid_insertion, Not assayed or wild type, cell growth assay) PMID:41790722; ura6-S33N (amino_acid_mutation, Not assayed or wild type, cell growth assay) PMID:41790722; 4 more
- vam6: vam6delta (deletion, cell growth assay) PMID:22344254
- vms1 (protein Vms1): vms1delta (deletion, cell growth assay) PMID:25452419
- vps33: vps33delta (deletion, cell growth assay) PMID:12868054
- vps66: vps66delta (deletion, cell growth assay) PMID:25452419
- wis2: wis2delta (deletion, cell growth assay) PMID:25452419
- wtf13: wtf13delta (deletion, cell growth assay) PMID:25452419
- xap5 (splicing factor, xap-5-like protein): xap5delta (deletion, cell growth assay) PMID:24957674
- yox1: yox1delta (deletion, cell growth assay) PMID:25452419
- ypf1 (aspartic endopeptidase Ypf1): ypf1delta (deletion, cell growth assay) PMID:16491466
- ypt4: ypt4delta (deletion, cell growth assay) PMID:25452419
- ypt5: ypt5delta (deletion, cell growth assay) PMID:8374169
- ysp2: ysp2delta (deletion, cell growth assay) PMID:25452419
- zas1: zas1-1-712 (partial_amino_acid_deletion, Not assayed or wild type, cell growth assay) PMID:29735745; zas1-cdeltaTAD (other, Not assayed or wild type, cell growth assay) PMID:29735745
- zds1: zds1delta (deletion, cell growth assay) PMID:25452419
- zfs1: zfs1delta (deletion, cell growth assay) PMID:8534915; zfs1delta (deletion, cell growth assay) PMID:10462526
- zhf1: zhf1delta (deletion, cell growth assay) PMID:25452419

Further genes annotated to more specific terms (2):
csk1, erh1
